# establishment of protein localization

Organism: Pseudomonas aeruginosa PAO1
Source: Gene Ontology annotations
Aspect: biological process
Evidence codes: IEA electronic annotation

The directed movement of a protein to a specific location.

Genes annotated directly (1):
- PA2543 (hypothetical protein): involved in, IEA

Further genes annotated to more specific terms (162):
aprD, aprE, bamD, cbpD, dnaK, exbB1, exbB2, exsC, ffh, fimT, fimU, flhA, flhB, flhF, fliI, fliP, fliQ, fliR, ftsY, hasD, hasE, lasA, lasB, lipA, lipC,
lolA, lon, omlA, opr86, PA0040, PA0092, PA0093, PA0095, PA0099, PA0262, PA0572, PA0677, PA0678, PA0680, PA0681, PA0682, PA0683, PA0685, PA0686, PA0687, PA0688, PA0689, PA0690, PA0692, PA1382,
PA1473, PA1511, PA1656, PA1657, PA1658, PA1659, PA1660, PA1661, PA1662, PA1663, PA1664, PA1665, PA1666, PA1667, PA1668, PA1669, PA1692, PA1697, PA1699, PA1700, PA1701, PA1702, PA1711, PA2045, PA2373,
PA2463, PA2542, PA2633, PA2674, PA2675, PA2676, PA2684, PA2685, PA2939, PA2986, PA2988, PA3140, PA3294, PA3486, PA3800, PA3842, PA4540, PA4624, PA4668, PA4857, PA5090, PA5134, PA5266, PA5568, pcrD,
pcrH, pcrV, phoA, pilC, pilQ, plcB, plcH, plcN, plpD, popN, prpL, pscB, pscC, pscD, pscE, pscF, pscG, pscH, pscI, pscJ, pscK, pscL, pscO, pscP, pscQ,
pscR, pscT, pscU, rbsC, rcpA, rsmA, secA, secB, secD, secE, secF, secG, secY, stk1, stp1, tatA, tatB, tatC, tig, tolB, tolQ, tolR, tonB3, typA, vgrG1a,
xcpP, xcpQ, xcpR, xcpS, xcpT, xcpU, xcpV, xcpW, xcpX, xcpY, xcpZ, xqhA

Identifier: GO:0045184
Synonyms: establishment of protein localisation; protein positioning; protein recruitment
Parent terms: is a establishment of localization
Child terms with annotated genes: protein targeting (10); protein transport (152); establishment of protein localization to extracellular region (132); establishment of protein localization to organelle (4); establishment of protein localization to membrane (11)
